Organism: Saccharomyces cerevisiae S288C
Source: Saccharomyces Genome Database phenotype annotations

Genes whose perturbation gives this phenotype (6):
- AGP2 (Agp2p): null, classical genetics, 18-fold decrease in spermidine accumulation after 5 min. and accumulation ceases after 10 min.; upta PMID:15855155
- DUR3 (Dur3p): null, classical genetics PMID:17218313
- END3 (End3p): null, classical genetics, ~2.5-fold increase in the level of spermidine uptake relative to the wt control PMID:15855155
- SAM3 (bifunctional polyamine/amino acid permease SAM3): null, classical genetics PMID:17218313
- TPO1 (polyamine transporter TPO1): null, classical genetics PMID:11171066; reduction of function, classical genetics PMID:15637075; unspecified, classical genetics PMID:15637075
- TPO4 (Tpo4p): null, classical genetics PMID:11171066

Phenotype: nutrient uptake: decreased (spermidine)
Parent terms: is a nutrient uptake: decreased
